chemical compound excretion: absent (farnesol)
Candida albicans SC5314, Candida Genome Database phenotype annotations

Parent terms: is a chemical compound excretion: absent

Genes whose perturbation gives this phenotype (1):
- CWH8 (Cwh8p): null, homozygous diploid, classical genetics, in all media tested PMID:40919816
